# DNA replication origin binding

Organism: Rattus norvegicus
Source: Gene Ontology annotations
Aspect: molecular function
Evidence codes: IBA biological aspect of ancestor; IEA electronic annotation; ISO sequence orthology; ISS sequence or structural similarity

Binding to a DNA replication origin, a unique DNA sequence of a replicon at which DNA replication is initiated and proceeds bidirectionally or unidirectionally.

Genes annotated directly (8):
- Orc2 (origin recognition complex, subunit 2): enables, IBA; IEA; ISO
- Mcm5 (minichromosome maintenance complex component 5): enables, IEA
- Ddx11 (DEAD/H-box helicase 11): enables, ISO
- Kat7 (lysine acetyltransferase 7): enables, ISO
- Dhx9 (DExH-box helicase 9): enables, IEA; ISO
- Grwd1 (glutamate-rich WD repeat containing 1): enables, ISS; ISO
- Mcm2 (minichromosome maintenance complex component 2): enables, IEA; ISO
- Orc4 (origin recognition complex, subunit 4): enables, ISS; IBA; ISO

Genes annotated directly: enables, IBA (5):
- Orc1 (origin recognition complex, subunit 1)
- Orc3 (origin recognition complex, subunit 3)
- Mcm10 (minichromosome maintenance 10 replication initiation factor)
- Pola1 (DNA polymerase alpha 1, catalytic subunit)
- Cdc6 (cell division cycle 6)

Identifier: GO:0003688
Parent terms: is a sequence-specific double-stranded DNA binding
